phosphatidylinositol-4-phosphate phosphatase activity
Homo sapiens, Gene Ontology annotations

Catalysis of the reaction: a 1,2-diacyl-sn-glycero-3-phospho-(1D-myo-inositol 4-phosphate) + H2O = a 1,2-diacyl-sn-glycero-3-phospho-(1D-myo-inositol) + phosphate.

Identifier: GO:0043812
Synonyms: phosphatidylinositol 4-phosphate phosphatase activity
Parent terms: is a phosphatidylinositol phosphate 4-phosphatase activity; is a phosphatidylinositol monophosphate phosphatase activity
Aspect: molecular function
Evidence codes: IBA biological aspect of ancestor; IDA direct assay; IEA electronic annotation; IMP mutant phenotype; ISS sequence or structural similarity

Genes annotated directly (5):
- FIG4 (FIG4 phosphoinositide 5-phosphatase): enables, IEA
- INPP5F (inositol polyphosphate-5-phosphatase F): enables, IBA; IEA
- SACM1L (SAC1 like phosphatidylinositide phosphatase): enables, IDA PMID:24209621; IDA PMID:27044890; IMP PMID:29461204; IDA PMID:30659099; 2 more
- SYNJ1 (synaptojanin 1): enables, IDA PMID:10224048; IDA PMID:18093523; IDA (has input 1-phosphatidyl-1D-myo-inositol 4-phosphate(3-)) PMID:23804563; IDA PMID:23804563; 3 more
- SYNJ2 (synaptojanin 2): enables, ISS; IEA
